GO term: apicolateral plasma membrane
Species: Bos taurus
Database: Gene Ontology annotations
Description: The apical end of the lateral plasma membrane of epithelial cells.
Identifier: GO:0016327
Synonyms: apical lateral plasma membrane
Parent terms: is a plasma membrane region
Aspect: cellular component
Evidence codes: IBA biological aspect of ancestor; IEA electronic annotation; ISS sequence or structural similarity

Genes annotated directly (2):
- CXADR (CXADR Ig-like cell adhesion molecule): located in, ISS
- MTCL1 (microtubule crosslinking factor 1): is active in, IBA

Genes annotated directly: located in, IEA (10):
- CLDN3 (claudin 3)
- CLDN6 (claudin 6)
- CLDN7 (claudin 7)
- CRB2 (crumbs cell polarity complex component 2)
- EPPK1 (epiplakin 1)
- FZD6 (frizzled class receptor 6)
- KRT19 (keratin 19)
- MPDZ (multiple PDZ domain crumbs cell polarity complex component)
- PALM (paralemmin)
- SLC28A2 (solute carrier family 28 member 2)
